Disease: Familial Thoracic Aortic Aneurysm 4
Species: Rattus norvegicus
Database: Rat Genome Database disease ontology annotations
Identifier: DOID:9000664
Synonyms: AAT4; Aortic aneurysm-aortic dissection and patent ductus arteriosus; FAA4
Parent terms: is a patent ductus arteriosus; is a thoracic aortic aneurysm
Evidence codes: ISO sequence orthology

Genes annotated directly (5):
- Nde1 (nudE neurodevelopment protein 1): ISO from ClinVar PMID:17576681; ISO from ClinVar PMID:25741868
- Myh11 (myosin heavy chain 11): ISO from CTD; ISO from OMIM; ISO from ClinVar PMID:16199547
- Tsc1 (TSC complex subunit 1): ISO from ClinVar PMID:10227394
- Bmerb1 (bMERB domain containing 1): ISO from ClinVar PMID:22318994
- Cep20 (centrosomal protein 20): ISO from ClinVar PMID:22318994
